microRNA set: G protein-coupled estrogen receptor activity (GO:0038054)
Species: Homo sapiens
Database: miEAA, GO Annotations indirect mature

microRNAs (8):
hsa-miR-151a-5p, hsa-miR-151b, hsa-miR-335-5p, hsa-miR-4256, hsa-miR-449b-3p, hsa-miR-4750-3p, hsa-miR-4786-3p, hsa-miR-505-5p
